PD148421
Homo sapiens, Probes & Drugs

Targets (8):
- HTT (huntingtin): biochemical pActivity 5.0
- KMT2A (lysine methyltransferase 2A): biochemical pActivity 5.35
- USP2 (ubiquitin specific peptidase 2): biochemical pActivity 5.5
- NFE2L2 (NFE2 like bZIP transcription factor 2): biochemical pActivity 5.85
- KDM4E (lysine demethylase 4E): biochemical pActivity 4.85
- MAPT (microtubule associated protein tau): biochemical pActivity 4.35
- ALDH1A1 (aldehyde dehydrogenase 1 family member A1): biochemical pActivity 4.55
- KEAP1 (kelch like ECH associated protein 1): biochemical pActivity 5.85
